Organism: Danio rerio
Source: ZFIN single-gene phenotypes, by affected structure or process
Aspect: zebrafish anatomy
Further genes annotated only to more specific terms: 518

Genes whose perturbation gives this phenotype (7):
- aldh1a2 (aldehyde dehydrogenase 1 family, member A2): (lacks parts or has fewer parts of type podocyte) aldh1a2<nz15/nz15> ZDB-PUB-141209-5
- arl13b (ARF like GTPase 13B): (cilium spatial pattern) arl13b<hi459Tg/hi459Tg> ZDB-PUB-160508-6
- cep290 (centrosomal protein 290): (cystic) WT + MO5-cep290 ZDB-PUB-100309-16
- gin6: (neoplastic) gin6<zf61/+> ZDB-PUB-060816-4
- lrp4 (low density lipoprotein receptor-related protein 4): (morphology) li1Tg + MO1-lrp4 ZDB-PUB-181018-5
- rpgra (retinitis pigmentosa GTPase regulator a): (cystic) WT + MO2-rpgra ZDB-PUB-100309-16
- slc20a1a (solute carrier family 20 member 1a): (morphology) AB/TL + MO1-slc20a1a ZDB-PUB-200828-26

Phenotype: renal system
System that removes and collects metabolic waste from the blood while maintaining ion homeostasis.
Identifier: ZFA:0000163
Parent terms: is a anatomical system
Child terms with annotated genes: pronephros (423); kidney (175); podocyte (69)
